Organism: Homo sapiens
Source: LncTarD

Positively regulated targets (5):
- EYA2 (EYA transcriptional coactivator and phosphatase 2): Cervical cancer, tumorigenesis(+);cell metastasis(+); PMID 30207103
- GLUD1 (glutamate dehydrogenase 1): Pancreatic cancer, metabolic process(+); PMID 31734356
- KMT5A (lysine methyltransferase 5A): Cervical cancer, cell proliferation(+);cell metastasis(+); PMID 28534991
- NRP2 (neuropilin 2): Cervical cancer, tumorigenesis(+);cell metastasis(+); PMID 30207103
- PKM (pyruvate kinase M1/2): Cervical cancer, tumorigenesis(+);cell metastasis(+); PMID 30207103

Negatively regulated targets (2):
- miR-331-3p: Cervical cancer, sponge, tumorigenesis(+);cell metastasis(+); PMID 30207103
- miR-338-3p: Cervical cancer, sponge, tumorigenesis(+);cell metastasis(+); PMID 30207103

Regulator (lncRNA or gene): XLOC_006390
